positive regulation of growth factor dependent skeletal muscle satellite cell proliferation (GO:1902728)
Rattus norvegicus, miEAA, GO Annotations indirect mature

microRNAs (3):
rno-miR-17-5p, rno-miR-124-3p, rno-miR-98-5p
